BUTYLSCOPOLAMINE
Homo sapiens, Probes & Drugs

Targets (6):
- CHRM5 (cholinergic receptor muscarinic 5): modulator
- CHRM3 (cholinergic receptor muscarinic 3): antagonist
- LMNA (lamin A/C): biochemical pActivity 8.05
- KCNH2 (potassium voltage-gated channel subfamily H member 2): biochemical pActivity 5.55
- CHRM2 (cholinergic receptor muscarinic 2): antagonist; biochemical pActivity 6.44
- CHRM1 (cholinergic receptor muscarinic 1): cellular pActivity 5.33
